Gene set: benzo(a)pyrene-7,8-dione
Species: Homo sapiens
Database: Harmonizome dataset CTD Gene-Chemical Interactions
Link: http://ctdbase.org/detail.go?type=chem&acc=C076588
Set type: chemical
Association: gene-chemical associations by manual literature curation
Measurement: association by literature curation

Genes (19):
- HMOX1 (heme oxygenase 1)
- AKR7A3 (aldo-keto reductase family 7 member A3)
- AKR1C2 (aldo-keto reductase family 1 member C2)
- AKR7A2 (aldo-keto reductase family 7 member A2)
- AKR1B1 (aldo-keto reductase family 1 member B)
- SULT1E1 (sulfotransferase family 1E member 1)
- SULT1A1 (sulfotransferase family 1A member 1)
- SULT1A3 (sulfotransferase family 1A member 3)
- MAPK3 (mitogen-activated protein kinase 3)
- AHR (aryl hydrocarbon receptor)
- CYP1B1 (cytochrome P450 family 1 subfamily B member 1)
- AKR1C4 (aldo-keto reductase family 1 member C4)
- ARNT (aryl hydrocarbon receptor nuclear translocator)
- AKR1A1 (aldo-keto reductase family 1 member A1)
- AKR1C1 (aldo-keto reductase family 1 member C1)
- AKR1C3 (aldo-keto reductase family 1 member C3)
- AKR1B10 (aldo-keto reductase family 1 member B10)
- NQO1 (NAD(P)H quinone dehydrogenase 1)
- MAPK1 (mitogen-activated protein kinase 1)
